Organism: Sus scrofa
Source: Gene Ontology annotations
Aspect: molecular function
Evidence codes: IBA biological aspect of ancestor; IEA electronic annotation

Genes annotated directly (3):
- LOC100625564: enables, IBA
- PTEN (phosphatase and tensin homolog): enables, IEA; IBA
- PTPRQ (protein tyrosine phosphatase receptor type Q): enables, IEA

GO term: phosphatidylinositol-3,4,5-trisphosphate 3-phosphatase activity
Catalysis of the reaction: phosphatidylinositol-3,4,5-trisphosphate + H2O = phosphatidylinositol-4,5-bisphosphate + phosphate.
Identifier: GO:0016314
Synonyms: PI(3)P 3-phosphatase activity; PI(3,4,5)P3 3-phosphatase activity; PtdIns(3,4,5)P3 3-phosphatase activity
Parent terms: is a phosphatidylinositol trisphosphate phosphatase activity
